Organism: Homo sapiens
Source: Gene Ontology annotations
Aspect: molecular function
Evidence codes: IDA direct assay

Genes annotated directly (1):
- TRMT2A (tRNA methyltransferase 2A): enables, IDA PMID:34123281; IDA PMID:34556860

Further genes annotated to more specific terms (7):
COQ5, NOP2, NSUN2, NSUN4, NSUN5, NSUN6, TRMT2B

GO term: C-methyltransferase activity
Catalysis of the transfer of a methyl group to the carbon atom of an acceptor molecule.
Identifier: GO:0008169
Parent terms: is a methyltransferase activity
Child terms with annotated genes: 2-methoxy-6-polyprenyl-1,4-benzoquinol methyltransferase activity (1); rRNA (cytosine-C5-)-methyltransferase activity (5); rRNA (uridine-C5-)-methyltransferase activity (1)
